Organism: Homo sapiens
Source: Harmonizome dataset Reactome Pathways 2024
Set type: pathway
Association: protein-pathway associations from curated pathways
Measurement: association by literature curation

Genes (79):
PSMB2, MCM5, CDK2, GMNN, PSMB5, PSMA4, PSMA7, CCNA1, PSMC2, CCNA2, ANAPC10, PSMA5, UBC, CDC26, PSMC4, PSMA1, ORC1, PSMD7, CCNE1, PSMC3, PSMD2, ANAPC16, PSMD8, PSMD1, ANAPC7,
PSMC5, CCNE2, CDC6, PSMB3, MCM4, PSMD6, SEM1, UBE2S, PSMB7, PSMB4, CDC16, UBE2E1, PSMA6, PSMD12, CDC27, PSMA2, RPS27A, MCM8, ANAPC5, ANAPC11, ORC5, SKP2, PSMD13, ANAPC1, FZR1,
MCM3, PSMD14, PSMB6, MCM7, ADRM1, ORC4, ANAPC15, CDT1, RBX1, ORC2, MCM2, ORC6, CUL1, ANAPC2, MCM6, PSMB1, PSMA3, UBE2D1, PSMC6, PSMD3, UBB, PSMC1, CDC23, PSMD11, ANAPC4,
UBE2C, ORC3, SKP1, UBA52

Gene list: Switching of origins to a post-replicative state
Link: https://reactome.org/PathwayBrowser/#/R-HSA-69052
